Organism: Homo sapiens
Source: Harmonizome dataset GeneRIF Biological Term Annotations
Set type: biological term
Association: gene-biological term associations from literature-supported statements describing functions of genes
Measurement: association by literature curation

Genes (21):
CD14, CDIPT, CFAP91, CNR1, CRP, CXCL8, HP, HSD3B1, IL10, KLK3, MAN1B1, NOS1, ORM1, PARL, PRL, SATB1, SERPINA1, SERPINA3, ST14, TF, TGFB1

Gene list: aat
